Organism: Danio rerio
Source: FishEnrichr library Anatomy GeneRIF
Set type: genes linked to the term through PubMed papers that mention both

Genes (16):
col4a6 cd2ap tnksb npnta usp40 wt1b scarb2a brca2 shha col4a5 dre-mir-143-1 tnksa elmo1 srgap2 lama1 wt1a

Set: renal glomerulus
